MGST2
Homo sapiens, miEAA, NPInter mature

microRNAs (13):
hsa-miR-761, hsa-miR-139-3p, hsa-miR-577, hsa-miR-3065-3p, hsa-miR-214-3p, hsa-miR-652-3p, hsa-miR-340-5p, hsa-miR-3123, hsa-miR-19a-3p, hsa-miR-103a-2-5p, hsa-miR-628-3p, hsa-miR-339-3p, hsa-miR-19b-1-5p
